Organism: Drosophila melanogaster
Source: Gene Ontology annotations
Aspect: biological process
Evidence codes: HMP high-throughput mutant phenotype; IGI genetic interaction; IMP mutant phenotype

Genes annotated directly (4):
- chm (chameau): involved in, IGI with Pc PMID:12007422
- Su(var)205 (Suppressor of variegation 205): involved in, HMP PMID:11901117
- Su(var)3-9 (Suppressor of variegation 3-9): involved in, HMP PMID:11901117
- XNP (XNP): involved in, IMP PMID:20154359

Shown not to apply (1):
- gpp (grappa): involved in, IMP PMID:15371351

Further genes annotated to more specific terms (1):
AGO2

GO term: pericentric heterochromatin formation
The compaction of chromatin located adjacent to the CENP-A rich centromere 'central core' and characterized by methylation of histone H3K9, into heterochromatin, resulting in the repression of transcription at pericentric DNA.
Identifier: GO:0031508
Synonyms: centromere chromatin silencing; centromeric heterochromatin biosynthesis; centromeric heterochromatin formation; centromeric silencing; chromatin silencing at centromere; heterochromatic silencing at centromere
Parent terms: is a constitutive heterochromatin formation
Child terms with annotated genes: siRNA-mediated pericentric heterochromatin formation (2)
